Waardenburg syndrome type 2A
Caenorhabditis elegans, Alliance of Genome Resources disease annotations

A Waardenburg syndrome characterized by pigmentary abnormalities of the hair, skin, and eyes, congenital sensorineural hearing loss, and absence of lateral displacement of the inner canthus of each eye that has material basis in heterozygous mutation in the MITF gene on chromosome 3p13.

Identifier: DOID:0110950
Synonyms: Waardenburg syndrome, type IIA; Waardenburg syndrome without dystopia canthorum; WS2A
Parent terms: is a digenic disease; is a Waardenburg Syndrome Type 2
Evidence codes: IEA electronic annotation

Associated genes (1):
- hlh-30 (Helix-loop-helix protein 30): implicated via orthology, IEA based on MITF (Hsa), Mitf (Mmu)
